Organism: Homo sapiens
Source: Gene Ontology annotations
Aspect: biological process
Evidence codes: IMP mutant phenotype

Genes annotated directly (1):
- SLC28A1 (solute carrier family 28 member 1): involved in, IMP PMID:30847922

GO term: nucleoside import across plasma membrane
The directed movement of nucleoside from outside of a cell, across the plasma membrane and into the cytosol.
Identifier: GO:0180015
Parent terms: is a import across plasma membrane; is a nucleoside transmembrane transport
